Organism: Homo sapiens
Source: KEA3, STRING library
Content: functional partners from STRING

Associated proteins (1846):
PSMC6, ANXA5, SOCS2, GNGT2, TP73, RHOU, RABL2A, TLR4, VAV1, GAB2, RALGDS, TNFRSF25, CAPN5, PIK3R3, IL1A, SUCLG1, ANKRD36B, CACNA1A, IFNA2, IRF3, MPO, ANKRD54, SEMA3B, CCN2, TSNARE1,
GDNF, TBK1, RABGEF1, NLK, PTCRA, SCRIB, CSNK1A1L, CBFB, TRAF5, NMRK2, INPP5D, FZD9, GNGT1, BMI1, NCSTN, CDKN3, CFL1, IRS4, NOVA2, ASB8, TNFRSF11B, FRK, LRP2, LAMTOR3, PCYT1B,
LDB2, ZSWIM5, RPL11, CAMK2A, DDX6, RPS6KA1, CLN3, CDK10, TNS1, CCND2, BGLAP, GLI3, ZBTB7C, MAP3K15, CCL5, ARF6, FBN1, PTPN13, ASB1, GNG10, SEMA4C, PIK3CB, RAI14, STMN3, TNFSF10,
DKK1, ETV7, BHLHE40, EIF3E, PPP6C, DUSP22, PPP4C, GGTLC3, CCR5, ASB14, LRP6, RBBP7, MDM4, EGF, STYX, GTF2B, DUSP12, IL18R1, SIAH1, USF1, NOX4, CDC42, HSPA1L, PPP1R15A, POTEF,
RIGI, MAPK7, FADD, PXN, PATJ, MAPK6, IL2RB, CDT1, ULK1, RBX1, HSPA1A, CAPN8, EIF4G2, TOB1, PRKAA1, STMN2, SEC13, CPT2, LRP5, PIK3R1, PDPK1, MARCKS, RIPK3, LTBR, FRZB,
CCND3, MSX2, NFE2L1, ANKHD1, HOXA5, MMP2, WNT4, RIPK4, CASP2, CSF1, MBIP, HSPA9, CCL4, NFATC3, MAP3K7, RPS6KA3, STRN4, RNF14, ANXA2, NOS1, MMP1, AQP1, ANKLE1, SIN3B, PRKACB,
CERS5, CAPN2, ANKRD65, CASP10, IHH, PDIK1L, NKTR, ANTXR2, FANCA, UCK2, SSRP1, AXIN1, GAD2, CDH17, PIAS1, SEMA5A, KAT5, CIP2A, SPP1, BATF, EIF4A1, SPTA1, GPR37L1, ANKRA2, RUNX3,
NEO1, CLDN5, HPRT1, NBN, IRAK4, SHANK1, NCF1, SSH2, APOE, KEAP1, MLST8, RIPK1, JAK1, NAMPT, ARL8A, TAF1, RHOF, DUOX2, SOX21, VASP, TCF7L2, PRKD1, MLIP, BMF, CYLD,
LRIT3, GSTM1, CDKN2D, KAT8, ATF2, SH3KBP1, PTK2, CCND1, JAK2, HBEGF, PTPN1, ANKS1B, CHAT, RTKN, SEMA3G, BRCC3, HDAC10, NFATC2, ASPSCR1, TNS2, ANKEF1, ABL1, ANGPT1, NFATC4, BMP7,
PPP3CB, GRIA2, TPTE2, MCF2, RELN, SIAH2, SYT4, GPX4, NGEF, CSAD, UIMC1, GSTM2, ITSN1, RGCC, MRAS, GSTM4, MECOM, STAT3, PRKAG1, DUSP15, DROSHA, STK32A, MYO18A, RPS20, RALB,
MACF1, WNT3A, PPIA, DRD1, LAMTOR2, CACNB1, GCG, SOX9, ACHE, ERBIN, ROMO1, MAP3K11, PDGFB, MPHOSPH8, RAPGEF1, PRKAA2, PRKCZ, NTN1, ARSJ, CASKIN2, IGF2, VSIG1, COPE, DUSP23, CSF2,
WNT2B, PARD3, PKP3, AGTR1, PKN1, APP, FANCC, PTPN6, CDK4, CRK, JAK3, PPP3CA, ACACB, TSSK3, GTPBP4, MAP4K2, SOCS3, BTK, ANKDD1B, LRRC1, FOXO6, MTOR, KLC1, SMPD1, PSMA3,
RREB1, DRD4, TRH, RND1, JAG2, CD44, RHOG, TIAL1, MMP7, PLAT, UCKL1, NFE2L2, UBE2L3, ADIPOQ, SKP1, PRKCI, CAPN3, FOXM1, IL21, CAPN9, NUP153, NUAK1, SPG7, GPT, DSCAM,
NES, PAK5, CS, GEN1, PPP3CC, TYK2, KLC4, LEO1, ITGB1, CSRNP2, FTH1, STK11, ANKDD1A, MAPT, NFKBIE, PLA2G4D, ZKSCAN7, TLR9, HOXC10, PLCG1, GNAI1, GNG11, HGF, NCOA1, AIF1,
UBE2I, BCAR1, LRP8, VCAN, FOSB, CASP9, BID, MAP2K5, TIRAP, EHF, SOCS1, NMNAT1, ZBTB16, H2AZ1, CDK2, DUSP2, TKFC, CDKN2A, RAP1A, HSPA5, ANKRD18B, DRD2, S100B, PLA2G4F, CASP1,
ETV6, BMX, MAP3K21, DDB2, PI4K2A, EIF4G1, RAB25, FZD10, PINK1, CANX, OPRL1, ZFTRAF1, SAXO6, MAPK8IP2, IL18, EP300, CCNA2, PIM1, CRKL, SHANK2, WWOX, FOXO3, FGF13, ASB12, DUSP7,
GAPDH, SYCN, DNTT, OXSR1, IFNA17, GNG13, USP53, PTPA, SESN2, TBC1D9B, MAPK8IP3, HSPA8, MYCN, GABPB2, GRIN2A, ANKRD61, GPC3, ABCC1, RRAS2, CRB1, RAD51, KRAS, IL17RA, STYXL1, GBA1,
FGFR1, CNR1, TYR, GNG5, CHUK, TANC2, GRIPAP1, TLR2, HSPB8, PALS1, EDA, AGT, SNAI2, SLC2A4, PIK3CA, GOLPH3, EDNRA, ANTXR1, SNCA, ANKRD20A3P, ALOX5, CAMK2G, GATA3, GNB3, SKP2,
TANC1, FKBP1C, NOVA1, CSF3, HCK, SMYD2, ANKRD22, FBXW7, MAPK1, EDA2R, HSPA6, ZYX, SMPD2, SIRT1, CCNB1, WEE1, HSPB2, NOL3, LAMP1, LMNA, KLK3, DDX17, SUPT16H, VEGFB, ASB6,
DUSP26, ASZ1, NEK3, MNMIP1, FZD7, STRN3, LYN, CSNK1E, HSPA2, SERPINB5, SOX2, PIM2, LCK, MTPN, TRAF3IP2, PPP1CC, ATG3, GSK3A, RNF151, RB1, GNG3, OGA, VPS4B, MEN1, ARHGEF4,
HDAC1, RPTOR, H2AX, ERVW-1, CXCR2, SNRNP70, WNT5A, MINK1, STRN, CDC25C, TXN2, PTEN, FIG4, CASP6, MAP3K19, JUP, DRD3, DUSP1, ELK3, TPX2, PPP1CA, PRKAG2, MED21, GSK3B, BRCA1,
SUMO1, ANKRD7, ITPR3, SOCS5, CDH1, MDK, IPO7, STX7, GPHN, KIF2A, TNFRSF9, IRS2, NFKBIZ, KLF4, MMP13, HNRNPL, ITGAM, APPBP2, ETS1, CCDC144A, SOCS6, ANKS3, ARL15, LRIT1, ANK3,
BPTF, PLA2G1B, RBPJ, TSSK1B, TGFB1I1, ELF5, TGM2, DOCK9, DDX5, REM1, MEF2A, CHEK2, FAF1, ITPKB, ATP6V1C2, RABL2B, NOD2, COPB1, CD68, STK4, NFE2, MED1, AIFM1, PBRM1, JAG1,
AGER, IFI35, SPO11, ANKRD39, PPM1D, DUSP28, TXNIP, ESR1, TGM5, HIF1A, NGFR, RB1CC1, ZBED4, TULP3, NFKB2, NEK7, KRT5, MIB1, SP1, CDK9, MFN1, IL18RAP, BIRC5, CASKIN1, MSH2,
SGK3, CDK14, CAPN11, ZNF554, LOX, DUSP10, ITPR1, AFDN, SOWAHA, PIAS4, PTPN11, DSP, PTGS2, FZD5, NME5, MAP3K20, NQO1, ITPKC, UCK1, PHF13, GNG2, SEMA5B, PRDM10, SERPINF1, TAB1,
CSF1R, DLX3, EGR1, PPP5C, TAF1L, CD40LG, VANGL2, SELE, GRIA4, SLC2A1, IRAK1, DOCK5, GPR146, SPARC, DIABLO, RCAN1, NTF4, GNAI2, FANCD2, FOXA2, TRAF7, SLC26A8, MLKL, HSP90B1, NDP,
RXRA, LRRC56, KPTN, MAPK3, TP53INP1, ANKRD30BL, VANGL1, HDAC2, FLT1, NFAT5, RAP1B, CDKN2B, CASP4, MOS, INPP5F, FOXO4, WNT11, ANKS4B, HMGB1, BATF2, SHC1, CTTNBP2, RASGEF1C, SORT1, KIF2C,
ELAVL3, ACE, JUN, NR3C1, ATG7, MADCAM1, STK25, DAPK3, PAK1, RFC2, TIA1, EIF4E, MYF6, ATF7, MUSK, RHOBTB2, LDLR, TXK, BCL2L2, CX3CR1, SUCLG2, ERBB3, GLRA2, ATF6, STK32B,
CTTN, IDH1, ZBED1, GGT1, RFXANK, SCN4A, IL10, KANK3, RET, PDZRN3, CRP, PLAU, NFKBIB, CD40, DET1, STAT4, ATR, MAPK13, GARS1, MAP2K7, ERCC6, ASB15, NOS2, RAB11B, EEF2K,
TNFAIP3, DUSP9, UBE2S, VPS4A, CDK16, SYP, MSH6, NPHP3, BNIP3, ATM, EID2, PIM3, IL2, MAP3K14, RICTOR, TP63, IRF1, DDC, UNC5C, CDC25B, DUSP4, STK39, DUSP19, TM4SF5, TRADD,
NDEL1, DNAI7, SH3RF1, TXN, CDK6, TSSK2, ALOX12, TAOK2, ZIC1, GFAP, SMAD4, WDTC1, MAGED1, RPS6KA5, ERBB4, MYCBP2, PDGFRA, B9D1, GAK, IL2RA, CLDN9, RPL5, CD8A, ITCH, PIDD1,
PPP2CA, GNRH1, DNAJC6, KITLG, DHFR, RRAS, GADD45B, CXCR4, HSPE1, BAX, DVL2, PTPDC1, SEMA6C, BAD, PRKDC, STAT5A, POMC, FOSL1, DNMT1, TWIST1, HNF4A, BCL10, POLB, ASB3, STIP1,
SMTNL2, NRP1, DDX41, FLNA, APOA4, LRRC7, ARL8B, ANKRD30B, CSRNP3, UBE2D1, DSCR8, ZNF274, SREBF1, ATP7A, SIRT4, ATP7B, APOC1, NFKBID, FASLG, COX4I1, C1QBP, NCAM1, ABCC6, SHMT1, MAP3K10,
MAP1LC3A, YWHAE, FGF2, SEMA7A, GOLGA2, BMP4, MIB2, DHX29, DHCR24, RAP2A, NCOA2, TNS3, ATF4, LCP2, RUFY1, UNC5B, NFATC1, ANKRD27, CDKL4, DAAM1, CERS6, FANCE, PRKRA, SSH3, GSN,
TRAF4, MTBP, STK33, MATN4, RNASEL, CSNK1D, DHCR7, GNG7, RRN3, PIK3C3, CDK7, CCL2, UBE2D3, CDC20, TLR5, MAP3K9, TLR3, ADRB2, LAMA1, CAMK1, SARM1, ELAVL1, SIRT5, ELF2, MAPK10,
ATG9A, SEMA4B, CXCL3, NTRK3, TSSK4, STK38, FEM1C, SDHC, GADD45A, PRKACA, P4HA1, GLI1, TNFRSF8, PRKCD, ARHGDIA, SNW1, IL1B, PRNP, RND3, PSEN1, TANK, SPTAN1, PRKX, CHEK1, LRRC4,
GRIK2, ACADM, TIMP2, CASP3, MSR1, CD2AP, IGFBP1, ELANE, NFKB1, COL10A1, NOTCH1, USP54, BRPF3, CBL, RACK1, APC, PTGDR, GSTA1, C1orf105, WNT3, WDFY2, IFNB1, STYXL2, RAPGEF3, LONRF2,
EIF2S1, CFLAR, CHGB, EDARADD, SNAI1, XIAP, ANKRD37, NUAK2, MAPKAP1, SOD1, EIF2A, MTREX, GNG12, PRMT1, SFRP4, NUDT12, SYT11, CACNB4, LRRC58, ZIC2, ANK1, KDM1A, HTRA2, FZR1, PDGFA,
TNIK, PLEC, FBN2, WDFY1, AKT2, STAT2, MAP3K12, ILK, CYBB, STX12, DUSP18, MAST1, SMAD9, CALR, MAPKBP1, TADA2A, SEMA3C, MAP2, IGF1, PGR, DUOX1, STK17B, ARR3, UACA, TRAF2,
CAMK1D, ANKRD16, RIT1, SSH1, YME1L1, TNFRSF1A, BBC3, CXCL1, FGF1, CCAR1, E4F1, OPN4, NMRK1, SMG1, MATN2, TRPA1, PPP1R12A, BPIFA1, IL2RG, RNF130, MEF2C, CD19, OCLN, FOSL2, BACE1,
GAPVD1, NRK, PNCK, FLT4, MAP4K3, ZBTB25, BLK, TGM4, JDP2, STK26, SQSTM1, ANKRD55, PAK2, GGT2P, CEBPG, MYOC, STAT1, RHEB, PPARA, ABCB1, SEMA3F, SH3RF3, TTC19, GAMT, TONSL,
RHOQ, GABRG2, SMAD6, DHX9, UBE2V1, H3-7, IL1R1, FGFR2, ARRB2, NEFL, FHL2, RAPGEF4, RPS6KB1, INS, RHOD, ERBB2, HDAC9, TRPS1, ANKRD29, ASB11, NOS3, MN1, HSF1, ABTB1, CAMK2D,
MKNK1, MAPK8IP1, NELFB, TNFRSF19, DUSP5, HAT1, SERPINE1, CAPN6, ASB2, BEST1, TWIST2, PPP1R16A, CARD11, CAPZB, EPHB2, INVS, IFNG, VEGFA, KDM2B, TEK, AHR, IL13, DHH, ASB9, DCC,
APOB, STK17A, ABRAXAS1, GNB1, KIF2B, TP53AIP1, BAK1, IFIH1, STMN1, PSMD10, RAF1, ACTB, SYK, DNM1L, STMN4, FGD1, MRAP, REN, CAT, TNFRSF6B, NEFM, MAP3K8, RAC3, TNFSF8, TGOLN2,
GNB4, MLH1, LGR5, SIRT7, WDR18, SEPSECS, RASGRF1, PRKCQ, JUND, STK24, PYGM, KMT5A, CALM1, ATCAY, EDAR, NTRK1, BCL2L11, KSR1, FN1, VWF, DNAJB1, TNF, SEMA3E, MDM2, CTNNB1,
SRRM1, PPP3R1, ZBED6, IKBKB, ANKRD66, PLG, PSKH1, KLF2, PRKN, PRKCE, TYRP1, ASB4, HNRNPUL1, ITPKA, GSTA4, BIRC7, DBNL, MYC, SOCS7, ANKRD49, TADA3, ANKRD26, ANGPT2, PPP1R12B, MAP3K13,
PSKH2, SPAG9, BUB1B-PAK6, CASP8, ZAP70, ALPL, SRC, NUMB, CDC25A, COG2, FOS, HPGDS, CERS4, ARRB1, CISH, GABPB1, SMAD7, ELK1, SEMA6B, ASB18, TIAM1, SEMA3A, TGFB1, DIAPH2, ARHGAP17,
PI3, KDR, SMARCA4, MET, CDC14A, CDKL2, MBP, OSM, PTPRC, TRAF1, TPD52L1, TNKS2, IKBKG, PHKG2, FZD6, WDR64, TNFRSF10A, MAP4K5, ELF4, NBR1, TAX1BP1, POLI, HSPG2, LATS2, FGF8,
SDHB, MAF, MGAM, ULK2, CLPP, BRAP, ADAM17, SPHK1, TLR6, SMCO3, XBP1, TPTE, FOXP3, WDR62, TMEM237, FKBP7, FZD2, LLGL2, ANKRD35, G3BP1, CALM3, AURKB, CDKN1B, MFN2, AKT3,
TNFRSF10D, EIF2AK3, ANKRD62, MAP2K6, YY1, RAB11A, BDNF, RTL10, MKKS, TIMP3, CAPN7, ROCK1, SEMA4D, P4HB, TP53BP1, RHOA, RALA, RBBP8, HMOX2, GRIA1, NCAM2, PTTG1, PCNA, RHOC, GADL1,
EVPL, MAPK15, MAP3K5, LEF1, IL36G, YAP1, CDKL1, USP7, DUSP6, NOX5, RUNX2, LEP, MSN, CDH5, MAP3K6, SEMA4F, SGK1, CDKN1A, ELF1, TGM6, KIF24, PKN2, DLL4, SNCAIP, CARM1,
FOXG1, VCAM1, ANKRD42, SMAD3, KLC2, DUSP14, FAM107B, PPARGC1A, HSPB3, MTA2, MAPK8, RHOBTB1, ALB, ESPN, ARAF, ANKRD23, GTF2H2, ASB13, WNT2, DVL3, RBM14, GAD1, SFRP1, RHOH, LLGL1,
RPS6KB2, FOXO1, SUMO2, RBBP4, TIFA, NUCLEOLIN, HRH3, DUSP21, NLRP3, LMNB1, TBX1, FZD8, STK3, MAP2K2, MYD88, PLCB1, SPIRE1, MYOM2, TP53, ATG5, PPP1R12C, ZFP36, H1-5, TNFRSF4, MYLK4,
CDK15, HRK, NCOA4, PPARG, TLR1, RASL10B, FAM13B, SOS1, EPHA1, CD34, PAIP2, SLC14A1, ANK2, MDC1, THBS1, PPP1R16B, DDX4, NEFH, ANKRD20A4P, DCX, NOTCH3, EEF2, APOD, HFE, CDHR1,
CACNB2, EDNRB, FZD4, CASP7, IL15, WASL, LRP1B, ROR2, ATP6V1C1, NGF, MISO1, CCM2, SCO2, PKMYT1, APAF1, IGF1R, TSC2, CLCN1, CEL, CD28, GABARAPL1, SRF, ADORA3, FANCF, PRDX3,
CXCL10, DDIT3, GNB5, HDC, LRP1, ANKRD50, ASB7, MAPKAPK3, GJA1, GYS1, ATG12, MYO3A, DVL1, TBC1D4, CYP2E1, ZNF618, BUB1B, EDN1, CD4, AQP4, TESPA1, HLA-DQA1, PCYT1A, CDK20, RAB8A,
MAPK12, ANKRD36, DCTN5, CDKN2C, H3-3A, CRB2, HTT, JUNB, SLAMF1, DRD5, CREB5, PKM, ANKFY1, SEMA3D, ANKRD28, PLA2G4A, TNFRSF13C, MAP2K3, HRAS, NONO, AXIN2, ASB16, SHH, KIT, PAK3,
VLDLR, SEMA6A, KANK4, CAV1, APOC2, DTX3, CREB1, NPDC1, DUSP13B, NOTCH2NLA, HNRNPAB, EPO, PPM1A, FANK1, ANKRD18A, ENDOG, MATK, STK35, ANKS6, TNFRSF1B, NFYA, DLX5, DUSP8, CSK, CNOT6,
IL37, ACACA, TNFRSF10B, POU5F1, NRAS, PIK3CG, MKNK2, CD48, PGK1, NFKBIA, HACE1, DDX3X, BIRC3, STRADB, HDAC6, GATA4, TOP1, MAPKAPK2, H2AZ2, SIRT6, RIPK2, SAG, CTLA4, GSTM3, PPP1CB,
NKPD1, GAL, RAB5A, ANKRD63, ICAM1, SPIRE2, IL3, DLG4, GNAS, TRAF3, RNF41, MAP4K1, FUS, CCL3, ARF3, SCG2, NEK2, RELA, NRARP, CEBPA, GNAO1, DEPTOR, UBE2N, MUC5AC, IRS1,
DUSP3, PLOD1, PTK6, PNPO, RFC4, RELB, ANKRD6, FYN, STAT5B, RHOJ, GRIN1, MYO3B, AR, AKT1S1, PSMD4, NCOA3, CCNT2, GABRR3, BCL2A1, ANKRD17, PLCG2, SERPINA3, PDGFRB, TIMM17A, INSRR,
PHLPP2, GYS2, AKT1, TSC1, PSMC1, HMGCS1, ADORA2A, PLEK, ACKR3, NIM1K, CDK17, CUL4A, MAP3K3, SEMA4G, SGPL1, IRAK2, MAPK11, SHBG, PAK4, GPX1, DDAH2, PDIA3, MAP4K4, NTF3, PTCH1,
ADORA1, WNT9B, GNB2, YES1, PTPN7, CAPN1, PHKB, PSPC1, PKN3, F13A1, MAP3K4, IL17A, VWCE, BCL2L1, CHGA, ALK, PMAIP1, DDB1, KRT14, EZH2, VCL, ASB5, PPM1L, BRCA2, ANKRD30A,
STX17, PPP1R27, ESRRA, ANKS1A, KANK1, DECR1, ESR2, TNKS, CDK1, CRYAB, LRRC15, SLF1, AURKC, HSPB1, SIRT2, CYCS, TGM1, DHX8, AURKA, EZR, LYPLA1, ANKRD44, BIRC2, SACM1L, A1BG-AS1,
STK38L, IL6, TNFSF15, ATG14, ZFP64, NOX1, CDH2, FEM1B, ACP5, ANKMY2, SMO, ANKRD36C, RSU1, FAS, UBE3A, PRKACG, TRIM23, KIF11, ANKRD1, CTSB, NCK1, SOD2, ITGAX, RHOV, GRIA3,
RPS19, REL, BCL3, NF1, IFNA21, RBFOX3, CD80, MAP2K4, FEM1A, KLC3, BCHE, ANKRD20A2P, LRRK2, CDK5, TCHP, TPR, HMOX1, FGFR3, TNS4, CCNE1, MALT1, APBB1, PLA2G4E, CAMK1G, TNK2,
MAVS, DAXX, GAPDHS, ANKRD46, CSNK2A1, IL5, CDK18, PRKCA, MAP3K1, PARK7, SMAD2, BECN1, ARHGAP1, SIRT3, CXCL8, LGALS4, SGK2, TAB3, ASB10, EPM2A, NEK6, TJP1, BCL2, MAP1LC3B, GNG4,
RAB7A, KANK2, AKR1B1, MAP1B, MAPK14, RBL2, AMOT, CCL3L3, ANKAR, EIF4A2, MMP3, ANKRD2, BARD1, IL4, SEMA4A, GSTP1, PHKA1, TLR7, DHX33, MAPKAPK5, PLA2G4B, TIMP1, RYK, TNIP2, TRAF6,
TBP, PRDX2, PTK2B, HSP90AA1, BATF3, POLR2B, NR3C2, LNX1, FZD3, KLF11, CHKA, HK2, CREBBP, MTG1, RHOB, IRF7, ESPNL, TLR10, ADORA2B, CCR7, PIK3R4, PTPRR, KL, SFRP2, ANKRD9,
SFPQ, STK32C, SPATA13, WNT5B, RNF8, TYMP, TNFSF11, RNPC3, ANKRD60, CERS2, ANKRD20A1, PRKCH, RAP2B, MMP14, SETD7, TSSK6, CD86, JKAMP, CCDC134, FZD1, KIDINS220, CXCL2, WNT7A, GGN, EGFR,
GNAI3, DST, ANKRD52, IL38, SEMA6D, PTPN5, ZNF350, CDC14B, PTS, ULK3, PDZRN4, NTRK2, STXBP4, ANKRD53, NOD1, RAC1, S100A4, ANKRD24, MMP9, ITK, FBN3, SMAD5, CEBPB, TTR, GPX5,
XPO1, EIF4EBP1, NEDD8, PARP1, CCR2, FGR, PDHX, ACTG1, NTN4, SH3BP5, LDB1, VDAC1, NOTCH2, CAMK4, TNFRSF11A, CXCL12, PGF, STAT6, PHKG1, GNG8, MCL1, CACNB3, GABARAPL2, SIN3A, CUL3,
INSR, CLU, SBK1, TH, RNF114, WNT9A, GRIN2B, MAP3K2, APBB2, BMP2, RND2, DCP2, TGFBI, PECAM1, ERN1, SIAH3, FOXA1, STRADA, CSRNP1, ANKRD10, WAS, UBTF, ATF3, RAC2, USH1G,
WNT1, PEPD, TLR8, HSPA4, DUSP29, FGF4, ITPR2, ELF3, XRCC4, RBL1, MAP2K1, DAPK2, RPS6, GRB2, TAB2, PHF1, EGR2, PDK4, DUSP16, DICER1, FANCG

Kinase: MAPK9 (mitogen-activated protein kinase 9)
